Organism: Homo sapiens
Source: DSigDB
Evidence: PubChem bioassay activity

Targets (4):
- AHR (aryl hydrocarbon receptor): Potency 4.2163 uM; AhR Potency (uM) 5.01111 uM; AhR Potency (uM) 19.2329 uM
- ESR1 (estrogen receptor 1): Potency 9.5205 uM; Ratio Potency (uM) 16.9136 uM; Potency 19.4008 uM; Potency 26.6032 uM
- NFE2L2 (NFE2 like bZIP transcription factor 2): Potency 9.6885 uM; Potency 15.2773 uM; Ratio Potency (uM) 17.812 uM; Ratio Potency (uM) 24.3365 uM
- NR3C1 (nuclear receptor subfamily 3 group C member 1)

Compound: propyl gallate
